# Foxa2 (forkhead box A2) (part 3 of 4)

Organism: Mus musculus
Source: UniBind robust binding sites
Method: ChIP-seq peaks with a well-placed motif match, within 1000 bases of a transcription start site; from most of the collection's experiments

Genes with a site, most supported first, continued:
D130043K22Rik, Gpld1, Mrs2, Nrsn1, Gm53000, Sox4, Cdkal1, Gm11365, Gm11366, Foxc1, Gmds, ENSMUSG00000113965, Tubb2a, ENSMUSG00000088573, Gm6129, Gm47120, Pxdc1, Gm15908, Gm47152, Gm47151, Prpf4b, ENSMUSG00000113170, 1700011B04Rik, Gm48763, Gm47734,
ENSMUSG00000100022, Riok1, Cage1, ENSMUSG00000098481, Dsp, ENSMUSG00000103789, ENSMUSG00000114491, Gm47316, Gm17364, Nedd9, Gm26877, Tmem170b, Gm10790, ENSMUSG00000100071, Hivep1, Edn1, Phactr1, Tbc1d7, Ranbp9, Gm2233, Gm33489, Gm27007, ENSMUSG00000088189, ENSMUSG00000113987, Gm34991,
Gm47523, Nup153, Gm48581, Rnf144b, 4931429P17Rik, Mirlet7d, Gm48052, Cks2, Gm22806, Gadd45g, Gm2762, Gm43262, 9530014B07Rik, Gm48615, Unc5a, Macroh2a1, Klhl3, 1700066J03Rik, Idnk, Gm48295, Kif27, 4930455J16Rik, Gm47947, Gm47423, Gm34354,
Naa35, A530065N20Rik, Gm48396, Gm47602, Gm30709, Slc35d2, Prxl2c, Gm47123, Gm49230, Fam240b, Zfp712, ENSMUSG00000114516, Zfp708, Gm28557, Zfp457, Zfp595, Zfp459, Tent4a, Srd5a1, Nsun2, Gm48819, Ube2ql1, 1700112M02Rik, Tert, Slc6a19,
Tppp, Gm15912, Gm47467, Gm47469, Gm47470, Erap1, ENSMUSG00000086743, Pcsk1, Gm48302, Gm23127, Glrx, Nr2f1, Gm46388, Arrdc3, ENSMUSG00000089827, ENSMUSG00000114634, Mef2c, ENSMUSG00000050334, Gm55122, Mir9-2, ENSMUSG00000102969, Gm37641, Hapln1, ENSMUSG00000089940, ENSMUSG00000106360,
Rps23, Zcchc9, Msh3, Dhfr, Serinc5, Gm4814, Tent2, Bhmt, ENSMUSG00000093106, Lhfpl2, Gm36991, Zbed3, Aggf1, Gm50469, Gcnt4, Fam169a, Hexb, 5330416C01Rik, Rps18-ps4, Gm47577, ENSMUSG00000114348, Gm34388, Btf3, Gm9828, Gm29501,
Gm48050, ENSMUSG00000062461, Gm807, Cartpt, Bdp1, Gtf2h2, Ocln, Rad17, ENSMUSG00000052293, ENSMUSG00000078941, Cdk7, Kdg4, Ccnb1, Slc30a5, ENSMUSG00000104214, ENSMUSG00000114846, Erbin, Rgs7bp, Kif2a, Gm31452, Zswim6, Ercc8, Ndufaf2, Depdc1b, ENSMUSG00000090358,
Rab3c, ENSMUSG00000086092, Ccno, Gzmk, Gm37907, Ndufs4, Itga2, Itga1, Gm49395, Gm47912, Parp8, Gm47336, 4833420G17Rik, Ccl28, Gm3005, ENSMUSG00000091563, Gm3173, Pdhb, Fam107a, ENSMUSG00000114532, Fam3d, Gm49355, Cdhr18, Gm11100, Thoc7,
Nek10, Gm48321, Gm21738, Gm48395, Nudt13, Mrps16, Pofut4, Chchd1, ENSMUSG00000095087, ENSMUSG00000097577, Zswim8, Samd8, Kcnma1, 4930572O13Rik, Gm47909, Anxa11, Gm18215, Arf4, ENSMUSG00000090861, Hesx1, ENSMUSG00000093034, Tasor, Gm18398, Cacna1d, Tkt,
Rft1, Stimate, Pbrm1, Gnl3, Nisch, Sema3g, Ncoa4, ENSMUSG00000115745, Frmpd2, Gm49203, Gm49202, Cdhr1, Sftpd, Gm8247, Gm8256, Gm15765, Gm37257, Rubie, Cnih1, Gm48933, Gmfb, Gm48949, Gm18811, Gm49137, Wdhd1,
Socs4, Gm49150, Mapk1ip1l, Dlgap5, Fbxo34, Gm49302, Gm49303, Otx2, Exoc5, Gm36146, Vmn2r-ps111, Vmn2r-ps110, Rnase13, Gm49076, Gm49258, Hnrnpc, Mettl3, Trav6n-6, ENSMUSG00000089469, Trdd2, Traj31, Traj9, Traj8, ENSMUSG00000096030, Lrp10,
ENSMUSG00000115767, Psmb5, Cirop, Homez, Gm49020, Gm23596, Nrl, Rnf31, Psme2, Gmpr2, Nedd8, Rabggta, Dhrs1, Nop9, Cideb, Cbln3, Parp4, Zmym5, 2410022M11Rik, Zmym2, Sap18, Mir3077, Gm47694, Gm47810, C1qtnf9,
Tnfrsf19, Sacs, Ebpl, Vmn1r-ps136, Spryd7, Mir16-1, Mir15a, ENSMUSG00000115531, Rnaseh2b, ENSMUSG00000114292, Ints6, Gata4, Gm5463, Xkr6, ENSMUSG00000087652, Mir124a-1, Kif13b, Gm20111, Gm37183, Gm48449, Pbk, Esco2, Ephx2, Chrna2, ENSMUSG00000057913,
ENSMUSG00000114697, Kctd9, Cdca2, Adam28, R3hcc1, ENSMUSG00000114446, Egr3, Polr3d, Mir320, Fhip2b, Gm16549, Itm2b, Esd, Lrch1, ENSMUSG00000089733, Siah3, Slc25a30, 4930431P22Rik, Ccdc122, Lacc1, Gm49003, Akap11, Gm48998, Gm30584, Rgcc,
Mtrf1, Kbtbd7, Wbp4, Elf1, Mir759, Gm17923, ENSMUSG00000115455, 9630013A20Rik, Tdrd3, Gm9275, Pcdh20, Gm36946, Gm25415, Klhl1, ENSMUSG00000115315, Gm16331, Bora, Mzt1, Pibf1, Dis3, ENSMUSG00000115319, Tbc1d4, Commd6, ENSMUSG00000095037, Gm34643,
Scel, Slain1, Gm22021, Gm48937, Gm24207, Gm35909, Spry2, Gm48971, Gm48972, Rpl27a-ps2, Slitrk1, Gm20713, Dct, 1700044C05Rik, Gm49033, Gm22379, Cldn10, ENSMUSG00000077661, Dnajc3, ENSMUSG00000115146, Rap2a, Dock9, Ubac2, ENSMUSG00000095311, Gm5089,
Ggact, 4930594M22Rik, Tmtc4, Nalcn, Ghr, C6, Gm49074, Rpl37, Prkaa1, Fyb1, Lmbrd2, Skp2, Ugt3a1, Capsl, Agxt2, Brix1, Rad1, Gm10389, Gm24844, Npr3, 1700047G03Rik, ENSMUSG00000115441, ENSMUSG00000115017, Gm49240, ENSMUSG00000115356,
Mtmr12, Golph3, Drosha, 6030458C11Rik, Gm25550, Cdh9, Cdh18, Gm48918, ENSMUSG00000115261, ENSMUSG00000097452, ENSMUSG00000115840, ENSMUSG00000115355, ENSMUSG00000115399, ENSMUSG00000115543, Trio, Dnah5, Gm49283, ENSMUSG00000068964, Cct5, Atpsckmt, Snord123, ENSMUSG00000115276, Rpl30, ENSMUSG00000115685, Nipal2,
Stk3, Cox6c, ENSMUSG00000088786, Spag1, ENSMUSG00000115811, Mir8097, Gm34150, Ankrd46, Gm34529, ENSMUSG00000080408, Gm35019, ENSMUSG00000115547, Gm49097, ENSMUSG00000084562, Dpys, Lrp12, Angpt1, ENSMUSG00000097805, Eif3e, Emc2, Gm10373, Ebag9, Sybu, Gm23530, Gm49198,
Trps1, Utp23, Slc30a8, Mir28c, ENSMUSG00000115761, ENSMUSG00000115200, Tbc1d31, Klhl38, Gm24041, Gm7691, Lratd2, ENSMUSG00000097493, A1bg, ENSMUSG00000116498, ENSMUSG00000098308, Tg, ENSMUSG00000093387, Trappc9, Slc45a4, Gm7935, Arc, ENSMUSG00000101132, Gm37042, Gm3454, 9030619P08Rik,
Naprt, Zfp623, ENSMUSG00000116120, Mapk15, ENSMUSG00000115332, Eppk1, ENSMUSG00000088128, ENSMUSG00000115946, Exosc4, Cyc1, Hgh1, Hsf1, Bop1, Zfp647, Gm35933, Apol7a, Apol10c-ps, Gm49410, Gm22107, Txn2, Foxred2, Ift27, Gm49694, C1qtnf6, Lgals2,
Gcat, Ankrd54, Gm25072, Mir1943, Tmem184b, Cby1, Fam227a, Josd1, Gtpbp1, ENSMUSG00000088219, Gm24204, Enthd1, Mir6957, Mrtfa, 4930483J18Rik, Ep300, ENSMUSG00000080527, ENSMUSG00000103520, Zc3h7b, Tef, Tob2, Xrcc6, Gm49487, Cenpm, Smdt1,
Cyp2d22, Cyp2d36-ps, ENSMUSG00000075517, Mir3080, ENSMUSG00000075511, ENSMUSG00000049414, Ttll1, Bik, ENSMUSG00000116409, Phf21b, Gm19277, Mirlet7c-2, Ppara, Cdpf1, Gtse1, Tbc1d22a, ENSMUSG00000115880, B230214G05Rik, Creld2, Alg12, Hdac10, Ppp6r2, Rabl2, Cpne8, Redic1,
Lrrk2, Cntn1, Pdzrn4, 9430014N10Rik, ENSMUSG00000095169, Gm17546, Arid2, Gm41392, Rpap3, Slc48a1, Ddx23, Prkag1, Kmt2d, 4930578M01Rik, Troap, Gm34284, Gm49478, Fmnl3, Tmbim6, Racgap1, Asic1, Lima1, Gm49494, ENSMUSG00000037438, Gm49495,
ENSMUSG00000077443, Larp4, ENSMUSG00000116311, Atf1, Gm5475, Cela1, Slc4a8, Fignl2, Acvrl1, Acvr1b, Mir6962, Nr4a1, Gm35853, Krt7, Gm671, Krt88, Krt83, Krt84, Krt4, Krt18, Soat2, Csad, Pcbp2, Map3k12, Calcoco1,
Cmarr, D930007P13Rik, Smug1, Nfe2, Mir148b, Pde1b, Naa60, Gm20695, Crebbp, ENSMUSG00000084304, Dnaja3, Gm15835, Mgrn1, Nudt16l1, Rogdi, Ppl, Sec14l5, Nagpa, Mir6364, ENSMUSG00000084475, Abat, Pmm2, Tmem186, Hapstr1, Nubp1,
Tvp23a, Tnp2, Litaf, Txndc11, Gm33155, Ntan1, ENSMUSG00000099314, ENSMUSG00000089207, Abcc1, Snai2, Clxn, Gm49538, Ube2v2, Mzt2, ENSMUSG00000089861, Mapk1, ENSMUSG00000087951, Ypel1, 2610318N02Rik, Mir301b, Sdf2l1, Ube2l3, Snap29, Pi4ka, P2rx6,
Lrrc74b, Med15, AA914427, Slc25a1, Ranbp1, Trmt2a, Comt, Gnb1l, Rtl10, 2510002D24Rik, Gm28539, Cyp2ab1, Abcc5, ENSMUSG00000088049, Eif2b5, Ap2m1, Gm49745, Gm49744, Vwa5b2, Alg3, Eef1akmt4, Eef1ece2, Eif4g1, Fam131a, Chrd,
Thpo, Ephb3, Mir7680, Magef1, Vps8, 1300002E11Rik, Mir6362, Eif4a2, Gm24201, Snora81, Snord2, ENSMUSG00000104599, Masp1, Gm45338, Gm41434, Lpp, Mir28a, Gmnc, Gm32312, Ccdc50, Fgf12, Atp13a5, Gm49636, Hes1, Gm49645,
Lrrc15, Gp5, Atp13a3, Lsg1, Apod, Gm49404, Gm49736, Bdh1, Dlg1, Gm49705, Pak2, Rubcn, Lrch3, ENSMUSG00000116916, Gm49706, Sec22a, Pdia5, Parp14, ENSMUSG00000116728, ENSMUSG00000086324, Wdr5b, Gm49653, Gm49662, Ildr1, Stxbp5l,
Gm46559, Timmdc1, Lsamp, ENSMUSG00000099168, Gap43, Gm37946, Gm9968, Drd3, Gramd1c, Naa50, Sidt1, Boc, Mir3081, Atg3, Slc35a5, Cd200, Tagln3, Plcxd2, Nectin3, Gm17900, ENSMUSG00000064932, Gm29686, Nxpe3, Zbtb11, Pcnp,
Filip1l, Dcbld2, ENSMUSG00000086827, Gm49701, Gabrr3, 1700022E09Rik, Crybg3, Stx19, 4930453N24Rik, Zfp654, Cggbp1, ENSMUSG00000092599, D16Ertd519e, Gm18549, Robo1, Gm22163, Gm49659, Gm18021, Nrip1, Gm49587, Gm45029, Usp25, Gm11146, Gm37311, Gm25038,
Gm49604, D16Ertd472e, Mrpl39, Atp5pf, Gm49228, Gm49226, Ltn1, Rwdd2b, ENSMUSG00000055972, ENSMUSG00000116885, Cldn8, Krtap24-1, Gm49710, ENSMUSG00000116582, Mrap, Eva1c, Gm49613, Il10rb, A930006K02Rik, Gm49626, Gm49625, Tmem50b, Donson, Gm10785, ENSMUSG00000097139,
Setd4, Cbr3, Ripply3, Pigp, Ttc3, Vps26c, Igsf5, Gm49948, ENSMUSG00000117324, Dscam, ENSMUSG00000116929, Mx2, Prdm15, B230307C23Rik, ENSMUSG00000097874, A630089N07Rik, ENSMUSG00000023795, Tfb1m, 1700102H20Rik, Tmem242, ENSMUSG00000116691, Zdhhc14, Snx9, Dynlt1a, Dynlt1c,
Dynlt1f, ENSMUSG00000116644, Unc93a2, Gm49632, Rnaset2a, Gm49673, Prr18, Gm17087, 1700010I14Rik, Gm49808, A230009B12Rik, Gm16168, Prkn, Pacrg, ENSMUSG00000100402, Agpat4, Gm24794, Mrpl18, Tcp1, Sod2, Afdn, Tcte2, Gm49936, Gm34567, 4930474M22Rik,
Phf10, Rgmb, BC002059, Gm6712, Riok2, Gm53028, Lix1, Zfp948, Zfp760, Zfp229, Zfp943, Zfp942, Zfp946, Gm49092, Zscan10, Cldn9, Gm53023, Pkmyt1, Prss30, Gm25092, ENSMUSG00000095266, Ccnf, Abca17, ENSMUSG00000095396, Abca3,
Pkd1, Tsc2, Nthl1, Zfp598, Noxo1, Gfer, Rps2, Snora64, Snora78, ENSMUSG00000090101, Ndufb10, Meiob, Mapk8ip3, Jpt2, Clcn7, Lmf1, Chtf18, Rpusd1, Fbxl16, Jmjd8, Stub1, Pigq, Rab11fip3, ENSMUSG00000049124, Axin1,
Gm23123, Gm3946, Gm16580, ENSMUSG00000118107, Ergic1, Gm20468, Phf1, Mir6968, ENSMUSG00000118147, Ggnbp1, Bak1, Itpr3, Uqcc2, Lemd2, Gm10505, Smim29, ENSMUSG00000116884, Bltp3a, Taf11, Gm49801, Gm49802, Tcp11, Gm50238, Zfp523, Fance,
Gm49838, ENSMUSG00000088022, ENSMUSG00000117084, Armc12, Gm41506, Srpk1, Brpf3, Trp53cor1, Cdkn1a, ENSMUSG00000117050, Ppil1, Gm50068, Gm10045, ENSMUSG00000117575, Gm26885, Tmem217, Cmtr1, Gm22327, Gm50018, ENSMUSG00000089222, ENSMUSG00000118382, ENSMUSG00000089622, Tff3, Gm50218, Wdr4,
Gm50103, Gm50222, Gm49999, 2310015A16Rik, Hsf2bp, Akap8, Gm50038, Zfp871, Gm50051, Gm50050, Cyp4f41-ps, Zfp472, Zfp563, Zfp81, Tapbp, Gm19412, Rps18, Vps52, H2-K2, AA388235, Slc39a7, Rxrb, Gm20427, Ppt2, Gm20460,
Prrt1, Gm20461, Atf6b, Zbtb12, H2-Q4, ENSMUSG00000079505, H2-Q10, ENSMUSG00000092409, Sfta2, Gtf2h4, Ddr1, ENSMUSG00000086867, Flot1, Nrm, H2-T23, ENSMUSG00000073405, BC023719, H2-T10, ENSMUSG00000092277, ENSMUSG00000092555, Trim26, H2-M3, Or2h15, Esp18, Crisp2,
Tnfrsf21, ENSMUSG00000117011, 1700071M16Rik, Runx2, Nfkbie, Gm41584, Mrps18a, Rsph9, Dnph1, Srf, Mea1, Klhdc3, ENSMUSG00000084572, Trerf1, Mrps10, Gm20517, Bysl, Med20, Usp49, ENSMUSG00000084288, Nfya, Oard1, Gm49896, ENSMUSG00000117009, ENSMUSG00000102212,
Satb1, Rab5a, Gm6919, Stap2, Sh3gl1, Chaf1a, Sema6b, Kdm4b, Rpl36, Ndufa11, Vmac, Mllt1, Gm49887, Gtf2f1, ENSMUSG00000109739, Khsrp, Tubb4a, C3, Gm17133, Dreh, Ndufv2, Washc1, Mtcl1, Gm49937, Mir5709,
Ptprm, Lama1, Arhgap28, Epb41l3, 2410021H03Rik, Gm20703, Gm4566, Spdyaos, ENSMUSG00000117637, Gm49923, Lbh, ENSMUSG00000117096, Lclat1, ENSMUSG00000090168, Gm4948, Gm49880, Gm31235, Memo1, Fam98a, Gm50028, Vit, Prkd3, Rmdn2, Gm6552, Hnrnpll,
Map4k3, ENSMUSG00000054957, Cox7a2l, Mta3, ENSMUSG00000117393, ENSMUSG00000096415, Thada, Plekhh2, Dync2li1, Gm49969, Gm49979, 1110020A21Rik, Slc3a1, Gm27178, Gm30117, Srbd1, Prkce, Gm50008, Calm2, Gm30794, Fbxo11, Gm26612, Gm22542, 4933400B14Rik, Nrxn1,
Mettl4, 2700099C18Rik, Gm1976, Gm20939, Gm50090, ENSMUSG00000084719, Map3k8, 4833419F23Rik, Gm50096, ENSMUSG00000063087, ENSMUSG00000117519, Rab18, Odad2, Mpp7, Wac, Gm37148, Gm7523, Gm50055, Usp14, Gm26244, Rock1, ENSMUSG00000105513, Rbbp8, Cables1, Mir1901,
ENSMUSG00000097440, Gprasp3, Rmc1, ENSMUSG00000117573, Impact, 8430422H06Rik, 4933424G05Rik, A830021F12Rik, ENSMUSG00000117627, Dsg2, Trappc8, ENSMUSG00000114088, Mapre2, ENSMUSG00000086287, Zscan30, Galnt1, Rmp24, ENSMUSG00000095437, ENSMUSG00000087879, ENSMUSG00000117473, Pik3c3, Rit2, ENSMUSG00000091561, Gm5969, Mir6361,
Nrep, Gm10549, Apc, Pkd2l2, Nme5, Gfra3, Egr1, Hspa9, ENSMUSG00000117727, Lrrtm2, Gm50145, Gm50144, Sil1, Gm50149, Pura, Cystm1, Pfdn1, Slc4a9, Sra1, Slc35a4, Apbb3, Zmat2, Pcdha1, Pcdha2, Pcdha3,
Gm38225, Pcdha4b, Pcdha4, Pcdha5, Pcdha7, Pcdha8, Pcdha10, Pcdhac2, Pcdhb1, Pcdhb8, Pcdhb9, Pcdhb11, Pcdhb13, Pcdhb17, Pcdhb19, 3222401L13Rik, Pcdhga8, Gm37165, Pcdhgc3, Pcdhgc4, ENSMUSG00000099488, Gm8302, Gm5820, Nr3c1, Gm41708,
Yipf5, Lars1, Rbm27, Gm4013, Ppp2r2b, Dpysl3, Spink1, ENSMUSG00000117902, Gm43425, Gm50263, ENSMUSG00000117780, Gm49972, Commd10, ENSMUSG00000117588, Sema6a, Gm50086, Gm5095, Tnfaip8, ENSMUSG00000086600, Hsd17b4, Cd63-ps, Gm27026, Gm50457, Gm19466, Csnk1g3,
Gm33732, Zfp608, Gm4221, AC163347.1, ENSMUSG00000104521, ENSMUSG00000088617, Gm19519, Smim3, Dctn4, Ndst1, Tcof1, ENSMUSG00000093026, Mir378a, Grpel2, 1500015A07Rik, Gm37774, Spink13, Napg, Gm50171, Txnl1, St8sia3os, Fech, Gm6978, Gm50354, Gm50353,
ENSMUSG00000095778, Oacyl, Lman1, Gm9926, Gm50169, Spire1, Ptpn2, Ldlrad4, Rnmt, Mims1, Mir145b, Rab27b, Dynap, Dynapl1, 4930503L19Rik, Stard6, ENSMUSG00000117984, Mex3c, Me2, Ska1, Cxxc1, ENSMUSG00000088689, Gm23119, Gm20544, Zbtb7c,
Ier3ip1, ENSMUSG00000117732, Ark2c, Haus1, Slc14a2, Pard6g, Rbfa, Slc66a2, Ctdp1, Nfatc1, Gm26012, Gm50298, Gm10524, Ptgr3, Zfp407, Timm21, Fbxo15, Gm46615, ENSMUSG00000118352, Socs6, Rttn, Mir6359, Mrpl21, Ighmbp2, Cpt1a,
ENSMUSG00000117739, Tcirg1, Acy3, Gstp3, Aip, Rps6kb2, Pcx, Rce1, Gm37206, Rbm4, Gm21844, Actn3, Zdhhc24, Dpp3, Gm54420, Yif1a, Klc2, ENSMUSG00000117710, Sart1, ENSMUSG00000051133, Ccdc85b, Snx32, ENSMUSG00000098462, Malat1, Dpf2,
Gm42067, Pola2, Tm7sf2, Sac3d1, Ppp2r5b, Gpr137, Bad, Otub1, Cox8a, Rtn3, Plaat5, Slc22a29, Slc3a2, Gm25855, Gm25894, ENSMUSG00000108414, Gm24453, Gm24452, Gm22744, Gm22680, Stx5a, Tmem179b, Ganab, Eef1g, Gm50346,
Fth1, Fads2, Fads1, ENSMUSG00000064032, Dagla, Ddb1, Tkfc, Prpf19, Ms4a18, AW112010, Ms4a6b, ENSMUSG00000067555, Mrpl16, Or10q3, Osbp, Fam111a, Glyat, Or5b94, Cntf, Cep78, C130060C02Rik, ENSMUSG00000117711, ENSMUSG00000046388, Prune2, Gcnt1,
Pcsk5, Ostf1, D030056L22Rik, C730002L08Rik, ENSMUSG00000053279, Aldh1a7, Abhd17b, Trpm3, Mir1192, Smc5, Gm50308, Pip5k1bos, Kank1, Gm34432, Gm50379, Gm20407, D930032P07Rik, Spata6l, Rcl1, Brd10, Gm50373, Cstf2t, Minpp1, Gm54639, Atad1,
Rnls, Gm50173, Gm50116, Kif20b, Rpp30, ENSMUSG00000087579, Gm50112, Tnks2, Btaf1, A330032B11Rik, Gm25268, ENSMUSG00000089397, Exoc6, Cep55, Pde6c, Lgi1, Cyp2c52-ps, Cyp2c55, ENSMUSG00000093303, Cyp2c65, Cyp2c72-ps, Cyp2c67, Cyp2c68, Cyp2c50, Gm27042,
Dntt, Tm9sf3, Pik3ap1, Mms19, Ubtd1, Ankrd2, Mir3085, Gm16541, Got1, Cutc, Cox15, ENSMUSG00000025194, Erlin1, Cwf19l1, Gm50334, Gm20538, Gm35460, Gm20395, 4930414N06Rik, Lzts2, ENSMUSG00000117848, Fbxw4, Kcnip2, Gm50196, Ldb1,
Nfkb2, Slc68a1, Wbp1l, Cyp17a1, Nt5c2, Pcgf6, Pdcd11, Atp5mk, Neurl1a, Gm50339, Slk, Cfap43, Gsto1, Gm50436, Gm50326, Xpnpep1, Add3, Smndc1, ENSMUSG00000097636, Dusp5, Gm50394, Shoc2, Gm50187, ENSMUSG00000118099, Gm17197,
Dclre1a, Nhlrc2, Gm32441, Tdrd1, Gm50270, Trub1, Gm50285, Mir5623, ENSMUSG00000043623, Fam204a, Cacul1, ENSMUSG00000092655, ENSMUSG00000095530, ENSMUSG00000105118, Sfxn4, Grk5, Gm22520, Acbd7, Olah, Gm13184, Suv39h2, Gm37107, ENSMUSG00000087355, Gm23691, Prpf18,
Bend7, ENSMUSG00000083407, Gm13391, Celf2, Itih2, Itih5, Pfkfb3, Il15ra, Mindy3, Gm37160, Rsu1, Gm13270, Cubn, Stam, Stamos, Cacnb2, Skida1, ENSMUSG00000081139, 4921504E06Rik, ENSMUSG00000083777, Gm13362, Gm13327, ENSMUSG00000083453, Gm13357, Spopl,
Hnmt, Gm37139, Entpd8, Nrarp, Nelfb, Grin1, Man1b1, Npdc1, Camsap1, Ubac1, Nacc2, Gpsm1, Notch1, Egfl7, Mir126a, Mir126b, Med22, Rpl7a, Adamts13, Slc2a6, Sardh, Gm25541, Gm13421, Ralgds, Gtf3c5,
Gm13385, Cfap77, Mir133c, Coq4, Trub2, Slc27a4, Sptan1, Set, Kyat1, Nup188, Cstad, Asb6, BC005624, Usp20, Fnbp1, LOC139307843, Nup214, Plpp7, Prrc2b, Pomt1, ENSMUSG00000086216, Gm13412, St6galnac6, Ak1, Fpgs,
Cdk9, Mir2861, Mir3960, Cfap157, Stxbp1, Lrsam1, Rpl12, Slc2a8, Garnl3, ENSMUSG00000085087, Lmx1b, ENSMUSG00000085987, Phf19, Gm24905, Hc, Cntrl, Gsn, Stom, ENSMUSG00000081841, Rc3h2, Zbtb6, Rabgap1, Strbp, Mir5128, ENSMUSG00000105046,
ENSMUSG00000108210, Gm13504, Lrp1b, Kynu, Zeb2, Zeb2os, ENSMUSG00000098566, Gm25338, Lypd6, ENSMUSG00000085429, Rbm43, ENSMUSG00000025201, Arl6ip6, Prpf40a, ENSMUSG00000087040, Kcnj3, Nr4a2, ENSMUSG00000084938, 4930555B11Rik, ENSMUSG00000054181, Ermn, Gm13545, Tanc1, Tank, Tbr1,
Dpp4, Gm13564, Gcg, Ifih1, ENSMUSG00000085029, Gm13577, Slc38a11, Mir6337, Scn3a, Scn2a, Scn1a, ENSMUSG00000085386, Scn7a, Gm37964, Cers6, Gm37159, Gm38377, Nostrin, G6pc2, Fastkd1, Phospho2, Cfap210, Ubr3, Tlk1, Metap1d,
ENSMUSG00000088066, Dlx1, Dlx1as, Gm13647, Gm13746, Gm26408, Map3k20, ENSMUSG00000084213, Sp3os, Sp9, ENSMUSG00000086546, Chrna1os, Chn1, Lnpk, ENSMUSG00000087205, Hoxd1, Mtx2, Gm13652, ENSMUSG00000100303, 9430019J16Rik, Hnrnpa3, Gm24574, Ift70b, Ift70a1, Osbpl6,
Ccdc141, Zfp385b, Gm14466, Gm14469, Gm22606, Pde1a, Frzb, ENSMUSG00000082494, Gm24461, ENSMUSG00000086436, Nup35, Gm25420, A130030D18Rik, Gm13684, Ctnnd1, Ypel4, Timm10, Or5g25, Or5g26, Or9g20, Or8u8, ENSMUSG00000081073, Or4c11, Or4c29, Ptprj,
Fnbp4, Agbl2, Slc39a13, Madd, Ddb2, ENSMUSG00000081248, Cstpp1, Arhgap1, Zfp408, Harbi1, Atg13, Mir6999, Mir1955, Mapk8ip1, ENSMUSG00000085261, Syt13, Prdm11, Accs, Mir129-2, Mir129b, Ttc17, 2810002D19Rik, Trim44, Apip, Pdhx,
Gm13874, ENSMUSG00000076234, Gm13875, ENSMUSG00000076233, ENSMUSG00000082845, Gm13876, Fbxo3, Cd59a, Hipk3, Prrg4, Pax6, Gm29053, Arl14ep, ENSMUSG00000077480, Mettl15, Bdnf, Lin7c, Lgr4, Ccdc34, Muc15, Ano3, Nop10, Katnbl1, Fmn1, ENSMUSG00000085448,
Arhgap11a, Gjd2, Gjd2os, Actc1dt, Zfp770, Gm13976, 4930528P14Rik, Meis2, ENSMUSG00000103562, Gm36979, Thbs1, Gm13986, Gpr176, Ccdc9b, Disp2, Ivd, ENSMUSG00000084802, ENSMUSG00000081413, Ccdc32, Rad51, Spint1, Vps18, Chp1, Exd1, Nusap1,
Oip5, Rpap1, Tyro3, Mga, Gm28042, ENSMUSG00000087458, Jmjd7, Zfp106, Snap23, Tgm5, Tgm7, Mapda, Lcmt2, Trp53bp1, Ckmt1, Pdia3, Catsper2, Hypk, Serinc4, Frmd5, Ctdspl2, Spg11, B2m, Sord, Shf,
ENSMUSG00000065851, Ctxn2, Dut, Cep152, Shc4, Secisbp2l, Galk2, Slc27a2, Gabpb1, ENSMUSG00000098024, Trpm7, Sppl2a, Fahd2a, Kcnip3, Zfp661, Bub1, Mertk, ENSMUSG00000103532, Ckap2l, Gm14023, Stk35, Nop56, Idh3b, ENSMUSG00000077004, Itpa,
Dnaaf9, Pank2, Prnp, Prn, Slc23a2, Cds2, Gpcpd1, Shld1, Gm14104, Hao1, ENSMUSG00000085709, Gm36967, Snap25, Flrt3, ENSMUSG00000086450, Kif16b, Dstn, Smim26, ENSMUSG00000001768, Cfap61, A930019D19Rik, ENSMUSG00000086509, Nxt1, Gzf1, Cst3,
Gm14132, Gm14133, Zfp345, Acss1, E130215H24Rik, Gm23598, Fkbp1a, ENSMUSG00000087433, Snph, Srxn1, Tbc1d20, Trib3, Gm14164, Mcts2, Tpx2, Dusp15, Xkr7, Asxl1, 2500004C02Rik, E2f1, Ahcy, Trpc4ap, Edem2, Cep250, Phf20,
Cnbd2, Scand1, Rpl21-ps9, Epb41l1, ENSMUSG00000074629, Ndrg3, Rbl1, Mroh8, Manbal, ENSMUSG00000087445, Blcap, Vstm2l, Gm23925, Snhg17, Gm25129, Adig, Sack1d, 4933416E03Rik, Gm14223, Mafb, Gm14221, Lpin3, Gm16751, Chd6, Gm45447,
Ptprt, 9430021M05Rik, Gm14255, ENSMUSG00000096635, ENSMUSG00000053353, Gm14302, Gm20458, Dbndd2, Pigt, ENSMUSG00000086179, Wfdc16, Dnttip1, ENSMUSG00000088226, Pcif1, Ncoa5, Cd40, Slc35h1, Elmo2, Gm11465, ENSMUSG00000085618, ENSMUSG00000088926, Trp53rkb, Cse1l, Ddx27, Kcnb1,
1110018N20Rik, Snai1, A530013C23Rik, ENSMUSG00000085411, ENSMUSG00000087648, Adnp, Sall4, Gm14261, ENSMUSG00000085369, ENSMUSG00000086970, Pfdn4, Gm16796, ENSMUSG00000085158, Gm14640, Gm26489, Mims2, Rtf2, LOC118568483, Rae1, Zbp1, Gnas, Atp5f1e, Gm14618, Gm14616, ENSMUSG00000078902,
Gm14413, Phactr3, ENSMUSG00000061897, Gm14294, Slc17a9, Ppdpf, Tpd52l2, Zfp512b, Prpf6, Myt1, 2700069I18Rik, Pkia, Mrps28, C030034L19Rik, Fabp5, Impa1, Zfand1, Gm10745, Bhlhe22, Cyp7b1, Armc1, Hltf, Gm31693, Gm43671, ENSMUSG00000105670,
Tnfsf10, Mir3092, Pld1, Tnik, Mir466q, Gm38197, Mynn, Gpr160, Skil, Slc7a14, Zmat3, Gm37459, Pex5l, Gm37398, Ttc14, ENSMUSG00000106584, Dnajc19, Gm29135, ENSMUSG00000093499, Dcun1d1, ENSMUSG00000085655, Mccc1, Mccc1os, Acad9, Gm11548,
Exosc9, Bbs7, Gm43488, Fgf2, Spry1, Gm42922, Gm42753, ENSMUSG00000106485, Gm43308, 1700017G19Rik, Abhd18, 6430590A07Rik, Larp1b, Gm42436, Jade1, D3Ertd751e, Gm37533, Pabpc4l, Slc7a11, Gm29230, Ndufc1, Naa15, Setd7, Gm37261, ENSMUSG00000065070,
Gm38000, Gm38252, ENSMUSG00000104339, ENSMUSG00000102808, Foxo1, ENSMUSG00000106270, Ufm1, Trpc4, Smad9, Rfxap, Dclk1, Gm42843, Pfn2, ENSMUSG00000104586, Mindy4b-ps, Clrn1, Gm25572, Gpr171, P2ry12, Gm43589, Igsf10, Gm38186, Aadacl2fm2, Aadac, Gm24382,
P2ry1, Arhgef26, Plch1, ENSMUSG00000103905, Gm26850, Vmn2r2, Kcnab1, A330015K06Rik, 4931440P22Rik, Mir8120, Rarres1, Schip1, Mir15b, Mir16-2, Arl14, Gm20754, Wdr49, Gm43326, Rapgef2, Ppid, Etfdh, 4930579G24Rik, Gm37971, ENSMUSG00000056023, Ctso,
Tdo2, Asic5, Mnd1, Fhdc1, Tmem154, Fbxw7, Gm38313, Fhip1a, Snord73b, Fcrl1, Gm25167, Gpatch4, Glmp, ENSMUSG00000103304, Arhgef2, ENSMUSG00000093390, Khdc4, Rit1, Fdps, ENSMUSG00000105204, Pklr, Thbs3, Mtx1, Mir92b, Slc50a1,
Flad1, Pbxip1, Pmvk, Adar, Il6ra, Gm42809, Hax1, Gm19710, Rab13, Crtc2, S100a3, Gm24481, Gm22577, S100a11, Them4, Tdrkh, ENSMUSG00000097515, Gm42463, Riiad1, BC021767, Selenbp2, Cgn, Psmb4, Psmd4, Pip5k1a,
Cdc42se1, Mllt11, ENSMUSG00000104646, Golph3l, Gm42671, Ensa, Anp32e, Plekho1, Vps45, Bola1, H2ac21, H3c15, Gm20632, Gm42743, Gm20628, H2bc18, ENSMUSG00000095701, ENSMUSG00000097041, ENSMUSG00000064796, Terc, ENSMUSG00000094812, Hjv, Lix1l, Pias3, Gm43073,
Or13l2, Prkab2, ENSMUSG00000105245, Pde4dip, Gm43189, Phgdh, ENSMUSG00000081919, Gm12400, Hsd3b3, Hsd3b1, Hao2, Tent5c, ENSMUSG00000053957, Gm43463, ENSMUSG00000106227, Ttf2, Igsf3, Gm42938, Mab21l3, A230001M10Rik, Gm42679, Gm42682, Tspan2, Tspan2os, Gm43062,
Bcas2, Trim33, Gm25009, Gm43149, Gm43387, Gm15471, Gm42699, Gm43256, ENSMUSG00000104973, Mov10, Ddx20, Wdr77, Atp5pb, Gm42890, ENSMUSG00000098108, Slc16a4, Strip1, ENSMUSG00000078604, Csf1, Gm12499, Ampd2, Gnai3, Psma5, ENSMUSG00000085102, Cfap276,
Elapor1, Stxbp3, Prpf38b, Rnpc3, Gm17954, Extl2, Slc30a7, ENSMUSG00000104607, Gpr88, Gm29151, Gm22361, Gm42940, Palmd, Snx7, ENSMUSG00000097311, Gm43410, Gm43300, Gm10652, ENSMUSG00000104902, Cnn3, Gm42928, Gm42929, Gm43607, Gm42777, Gm43609,
Abca4, Fabp2, Arln, 4933405D12Rik, Usp53, Ndst4, Gm42514, Ank2, ENSMUSG00000105116, Gm42525, Gm43355, Gm43652, Casp6, Mcub, Ostc, Lef1, Lef1os1, Cyp2u1, ENSMUSG00000097761, Gm43116, Papss1, Gimd1, Gm42876, Ppa2, Gm43254,
Gm30484, ENSMUSG00000097911, ENSMUSG00000106130, Gm43559, Cenpe, Bdh2, Slc9b2, 4933401H06Rik, Ppp3ca, ENSMUSG00000105545, Gm567, Gm42610, H2az1, ENSMUSG00000105676, ENSMUSG00000088932, Gm5105, 4930579F01Rik, 0610031O16Rik, Adh1, Adh6-ps1, ENSMUSG00000105396, Tspan5, Gm32693, Gm32754, Bmpr1b,
Pdlim5, Gbp7, Gm24457, 9530052C20Rik, ENSMUSG00000106367, Gm43445, ENSMUSG00000104903, ENSMUSG00000106057, ENSMUSG00000064960, ENSMUSG00000074196, Ccn1, ENSMUSG00000097183, Ssx2ip, 4930503B20Rik, ENSMUSG00000048652, Prkacb, ENSMUSG00000103349, Gm43573, Ifi44l, Ptgfr, ENSMUSG00000084343, Dnajb4, Miga1, Gm43858, Gm43859,
Zzz3, Pigk, Rabggtb, ENSMUSG00000064731, Gm24494, Slc44a5, ENSMUSG00000118443, Gm37890, Tnni3k, 9330178D15Rik, ENSMUSG00000086708, Gm43527, Mir186, Cth, Lrrc40, Gm43362, Lrrc7, Gm11785, Plag1, Fam110b, Ubxn2b, Cyp7a1, ENSMUSG00000085295, Gm37689, Nsmaf
